Organism: Drosophila melanogaster
Source: Gene Ontology annotations
Aspect: biological process
Evidence codes: IGI genetic interaction; IMP mutant phenotype

Genes annotated directly (2):
- ArfGAP1 (ADP-ribosylation factor GTPase activating protein 1): involved in, IGI with Arf1 PMID:24707047
- pyd (polychaetoid): involved in, IMP (has input N; part of negative regulation of Notch signaling pathway) PMID:28424321

Further genes annotated to more specific terms (4):
CG15118, dally, mim, PIP4K

GO term: negative regulation of endocytosis
Any process that stops, prevents, or reduces the frequency, rate or extent of endocytosis.
Identifier: GO:0045806
Synonyms: down regulation of endocytosis; down-regulation of endocytosis; downregulation of endocytosis
Parent terms: is a regulation of endocytosis; is a negative regulation of transport; is a negative regulation of cellular component organization
Regulates: negatively regulates endocytosis
Child terms with annotated genes: negative regulation of receptor-mediated endocytosis (4)
